# calcitonin catabolic process

Organism: Rattus norvegicus
Source: Gene Ontology annotations
Aspect: biological process
Evidence codes: ISO sequence orthology

The chemical reactions and pathways resulting in the breakdown of the peptide calcitonin.

Genes annotated directly (1):
- Ece1 (endothelin converting enzyme 1): involved in, ISO

Identifier: GO:0010816
Parent terms: is a hormone catabolic process
